Organism: Homo sapiens
Source: miEAA, miRBase Cluster precursor

microRNAs (2):
- hsa-mir-194-1
- hsa-mir-215

microRNA set: chr1 220117853 220118241
